# positive regulation of mesenchymal stem cell migration (GO:1905322)

Organism: Rattus norvegicus
Source: miEAA, GO Annotations indirect mature

microRNAs (1):
- rno-miR-9a-5p
